# establishment of spindle localization

Organism: Drosophila melanogaster
Source: Gene Ontology annotations
Aspect: biological process
Evidence codes: IEA electronic annotation

The directed movement of the spindle to a specific location in the cell.

Genes annotated directly (1):
- Dhc64C (Dynein heavy chain 64C): involved in, IEA

Further genes annotated to more specific terms (38):
- ana2 (anastral spindle 2)
- aPKC (atypical protein kinase C)
- Arl2 (ADP ribosylation factor-like 2)
- asl (asterless)
- asp (abnormal spindle)
- aurA (aurora A)
- CG42383 (uncharacterized protein)
- CG42399 (uncharacterized protein)
- CG6664 (uncharacterized protein)
- chb (chromosome bows)
- cno (canoe)
- ctp (cut up)
- cv-c (crossveinless c)
- DCTN1-p150 (Dynactin 1, p150 subunit)
- dlg1 (discs large 1)
- Dred (Dctn1-related)
- dsh (dishevelled)
- Eb1 (Eb1)
- Galphai (G protein alpha subunit i)
- htt (huntingtin)
- insc (inscuteable)
- jar (jaguar)
- Khc-73 (Kinesin heavy chain 73)
- Klp10A (Kinesin-like protein at 10A)
- l(2)gl (lethal (2) giant larvae)
- Lis-1 (Lissencephaly-1)
- Mink (Mitotic spindle and nuclear protein)
- msps (mini spindles)
- mud (mushroom body defect)
- nod (no distributive disjunction)
- nudE (nudE)
- p47 (p47)
- pins (partner of inscuteable)
- Ran (Ran)
- ric8a (ric8a)
- Slik (Sterile20-like kinase)
- spir (spire)
- wake (wide awake)

Identifier: GO:0051293
Synonyms: establishment of spindle localisation; spindle positioning
Parent terms: is a microtubule cytoskeleton organization; is a establishment of localization in cell; is a spindle localization; is a establishment of organelle localization
Child terms with annotated genes: establishment of mitotic spindle localization (32); establishment of spindle orientation (29); establishment of meiotic spindle localization (5)
